Organism: Homo sapiens
Source: Enrichr library PheWeb 2019
Set type: genes mapped to variants associated with a trait
Resource: http://pheweb.sph.umich.edu/

Genes (29):
ADA CCN5 CHMP3 DKK2 DTNB DYNC2H1 FMN1 GALNT2 GPAM HS3ST4 INHA JRKL NEBL NRG3 NUP35 OBSL1 RDX RMND5A RNF103-CHMP3 RSPH1 SAMD9 SERTM1 SH3PXD2A TMPRSS15 TOX
TSPAN13 TTYH1 UNC13C ZNF728

Gene set: Pericarditis
